GO0015030 cajal body
Homo sapiens, miEAA, miRWalk GO mature

microRNAs (82):
- hsa-let-7a-5p
- hsa-let-7b-5p
- hsa-let-7e-5p
- hsa-let-7f-5p
- hsa-miR-1-3p
- hsa-miR-103a-3p
- hsa-miR-106b-3p
- hsa-miR-10a-5p
- hsa-miR-10b-5p
- hsa-miR-1229-3p
- hsa-miR-1236-3p
- hsa-miR-124-3p
- hsa-miR-125a-5p
- hsa-miR-125b-5p
- hsa-miR-1285-3p
- hsa-miR-1303
- hsa-miR-139-5p
- hsa-miR-146a-5p
- hsa-miR-151a-5p
- hsa-miR-155-5p
- hsa-miR-15b-5p
- hsa-miR-16-5p
- hsa-miR-17-3p
- hsa-miR-17-5p
- hsa-miR-181b-5p
- hsa-miR-186-5p
- hsa-miR-18a-3p
- hsa-miR-192-5p
- hsa-miR-193a-3p
- hsa-miR-193b-3p
- hsa-miR-195-5p
- hsa-miR-200a-3p
- hsa-miR-200c-3p
- hsa-miR-20a-5p
- hsa-miR-21-5p
- hsa-miR-215-5p
- hsa-miR-221-3p
- hsa-miR-222-3p
- hsa-miR-23b-3p
- hsa-miR-25-3p
- hsa-miR-26b-5p
- hsa-miR-28-5p
- hsa-miR-296-3p
- hsa-miR-29c-3p
- hsa-miR-301a-3p
- hsa-miR-302d-3p
- hsa-miR-30a-5p
- hsa-miR-31-5p
- hsa-miR-320a-3p
- hsa-miR-324-3p
- hsa-miR-324-5p
- hsa-miR-330-5p
- hsa-miR-331-3p
- hsa-miR-335-5p
- hsa-miR-342-3p
- hsa-miR-345-5p
- hsa-miR-34a-5p
- hsa-miR-361-5p
- hsa-miR-363-3p
- hsa-miR-365a-3p
- hsa-miR-375-3p
- hsa-miR-376a-3p
- hsa-miR-378a-3p
- hsa-miR-421
- hsa-miR-423-3p
- hsa-miR-423-5p
- hsa-miR-455-3p
- hsa-miR-484
- hsa-miR-504-5p
- hsa-miR-505-5p
- hsa-miR-615-3p
- hsa-miR-744-5p
- hsa-miR-769-3p
- hsa-miR-769-5p
- hsa-miR-877-3p
- hsa-miR-877-5p
- hsa-miR-885-5p
- hsa-miR-92a-3p
- hsa-miR-93-5p
- hsa-miR-935
- hsa-miR-98-5p
- hsa-miR-99a-5p
